GO term: negative regulation of ubiquitin-dependent protein catabolic process
Species: Danio rerio
Database: Gene Ontology annotations
Description: Any process that stops, prevents, or reduces the frequency, rate or extent of ubiquitin-dependent protein catabolic process.
Identifier: GO:2000059
Parent terms: is a negative regulation of protein catabolic process; is a regulation of ubiquitin-dependent protein catabolic process
Regulates: negatively regulates ubiquitin-dependent protein catabolic process
Child terms with annotated genes: negative regulation of proteasomal ubiquitin-dependent protein catabolic process (4)
Aspect: biological process
Evidence codes: IBA biological aspect of ancestor; ISS sequence or structural similarity

Genes annotated directly (4):
- wdr20b (WD repeat domain 20b): involved in, IBA
- wdr20a (WD repeat domain 20a): involved in, IBA
- prmt6 (protein arginine methyltransferase 6): involved in, ISS
- zmp:0000000529 (zmp:0000000529): involved in, IBA

Further genes annotated to more specific terms (4):
- bag6l (BCL2 associated athanogene 6, like)
- hsp90ab1 (heat shock protein 90 alpha family class B member 1)
- n4bp1 (nedd4 binding protein 1)
- ubxn1 (UBX domain protein 1)
